Organism: Mus musculus
Source: CellMarker 2.0
Tissue: Intestinal crypt
Condition: Intestinal tumour

Marker genes (1):
- Dclk1 (doublecortin-like kinase 1): experiment (PMID 32322056)

Cell type: Brush cell (Tuft cell), Intestinal crypt, Intestinal tumour
Cell Ontology: CL:0002204
Papers: Paracrine orchestration of intestinal tumorigenesis by a mesenchymal niche. Nature 2020 (PMID 32322056)
